GOBP_CELLULAR_RESPONSE_TO_ACID_CHEMICAL
Homo sapiens, MSigDB 2026.2.Hs, GO biological process

cellular response to acid chemical

Exact source: GO:0071229

Members (84):
AMIGO1, ASS1, ATP6AP1, ATP6V0C, ATP6V0D1, ATP6V1A, ATP6V1D, ATP6V1E1, AVPR1A, BAIAP2, BCL11A, CAPN2, CASTOR1, CASTOR2, CASTOR3P, CPEB1, CPEB3, CPEB4, CUL3, CYBA, CYBB, EGFR, EP300, FYN, GCLC,
GCLM, GLRA1, GLRA2, GRIA1, GRIN2D, HMGCS2, HNF1A, HNRNPAB, HNRNPD, HPCA, IPO5, KLF2, KLHL22, LAMTOR1, LAMTOR2, LAMTOR3, LAMTOR4, LAMTOR5, LARS1, MAT2A, MIR224, MIR342, MIR421, MIR455, MIR545,
MIR762, MIR92A1, MIR95, MTOR, NEURL1, NFE2L2, NSMF, PIK3CA, PKD2, PLEC, PNPLA3, PRKN, PRMT1, RBX1, RPTOR, RRAGA, RRAGB, RRAGC, RRAGD, SAMTOR, SESN1, SESN2, SESN3, SH3BP4, SIPA1,
SIX1, SLC38A9, SLC7A5, SPAAR, STAMBPL1, UBR1, UBR2, VEGFA, XBP1
